Organism: Homo sapiens
Source: Harmonizome dataset Allen Brain Atlas Prenatal Human Brain Tissue Gene Expression Profiles
Set type: tissue
Association: gene-tissue associations by differential expression of gene across tissues
Measurement: gene expression by microarray

High expression (1639):
ZNF80, SRRM1, TMEM87B, TOPORS, HMGN4, PSIP1, PLAGL1, DDX3X, MARCHF7, SACS, USP37, NHLRC3, SMCHD1, TBL1XR1, PPM1K, METTL15, ESCO1, ARID4B, TM9SF3, TOGARAM1, FGFR3, ATG2B, CYP7B1, FIGNL1, ACAP2,
RCOR1, RCN2, PUM2, YIPF4, MIB1, DENND4C, ZFY, STAT1, FMR1, CELF2, LRIG1, BTAF1, SENP5, PSMA3, CREBZF, UGDH, MACIR, NUP155, DCTN6, GNG10, SLCO6A1, KMT2C, PRMT3, CPSF6, LTBP3,
PPM1B, RO60, SRBD1, NUFIP1, CEP97, OAT, HNRNPR, RIF1, TRNT1, RSBN1, TAF1, MSH6, WDR36, DCTN4, MAP4K3, ZNF507, PRPF39, HBS1L, PPP1CB, TBC1D23, ASNSD1, ZNF333, SF3B1, ASB3, SCAF8,
KIF1B, AK3, AGL, RWDD3, RNF149, FETUB, ANKRD10, BMPR1A, KDM3B, SEPTIN14, TBC1D15, PEX1, POLK, FBXO30, BKGD, TP53BP2, NKAIN3, JKAMP, GTF2E1, ADH5, ZNF24, LSM14A, KCTD20, NUDT21, IFIH1,
GOLM2, C2CD5, TOP1P1, WDR5B, PLGRKT, WASHC4, DCP2, MAT2B, PM20D2, AASDH, SLC33A1, TFB2M, SLF1, COPB1, RANBP2, SPTSSA, ALG6, ADAM17, PLEKHG1, P4HA1, CUL4A, THUMPD1, GCA, MCL1, CAND1,
MRPL19, CDH2, NARS1, MAP4K5, TRAPPC8, WAPL, RNF6, ATR, PPM1A, AFF4, CHM, DIPK2A, MRPL50, XRN1, XPO1, PIGA, HIF1A, YTHDF2, MRPL47, CCT6A, RYK, PCMTD2, POT1, PMS1, YEATS4,
GOLGA4, ZNF267, ZNF12, CCDC14, MED1, ZNF189, LRRC58, KIN, TDP2, VEZF1, METTL14, ERGIC2, TAF1A, IL12RB1, CCNG2, WAC, TMX1, PRPS2, STAM2, ZBTB6, STAG2, FAS, ABCB10, LIN9, KRCC1,
MLLT10, MON2, SNRNP48, BET1, ZNF449, SRSF7, TNFRSF19, ACADM, NUP54, HELLS, SPRED1, ALS2, CCDC47, TOP1P2, CGGBP1, MMUT, NPHP3, RBM39, FBXO21, PRPF40A, PAPOLA, PPP6R3, NEDD1, PAWR, MARCHF5,
BNIP3L, PNRC2, RAD9B, MAGOHB, SASS6, DTWD2, C3orf38, CDC7, ZNF711, NPAT, RAD23B, PTPN12, GPATCH11, SON, IFIT5, NMD3, TIA1, USP38, NSUN3, TMTC3, COQ2, TMEM161B, MTREX, CCT6A2P, ZMYM1,
NUS1, SOAT1, ZNF334, UBA2, ZNF501, PPP1R12A, XPOT, SPTY2D1, HSPA13, TMBIM4, ZNF572, ATG4C, NFYB, SKIL, ATP11B, DPM1, KCNK16, GPR35, EIF1AY, NAE1, TSNAX, SPOPL, BBS10, NCK1, DYRK1A,
KRABD1, TMEM33, TUBD1, SLK, DTWD1, DENND6A, PRMT6, TBK1, NIFK, BIRC2, CRIPT, PNPT1, CTR9, OSBPL11, BMS1P1, TCEA1, DYNC1I2, DIS3, VPS26A, SRSF11, TTC21B, ZNF22, UBE2N, SENP7, GMFB,
TCEAL9, SLC11A2, MTERF3, SERP1, ARHGAP12, EXTL2, PHIP, ADGRA3, MKLN1, ZCCHC2, TMEM165, NHLRC2, PAGE1, MOB4, PRIMPOL, AZIN2, MED23, ZNF518A, QKI, PPP1CC, MITD1, LRRC19, ASCC3, RBM15, ABI2,
MEGF10, GMCL1, CETN3, UBXN4, TRIM33, TXNRD3, CUL4B, LOC400756, SMC5, NUP58, GNPDA2, IL13RA2, WTAP, DHX40, PCGF6, NAP1L1, ZNF451, DNAJB4, PHC3, PPFIA1, STAG1, DIAPH3, SEPSECS, SLC2A10, ARL6IP1,
NUP153, ZBTB41, CUL5, DCAF13, CYP27C1, CEPT1, ZFP1, UHMK1, ZCCHC9, TEFM, SMAD4, ADNP, ARL5A, ARHGAP19, ANKHD1, ZMYM2, ITGB1, GATM, HCCS, LEMD3, MTM1, RDX, ARHGAP5, LYSMD3, SUCO,
ZNF518B, SMAD5, ASB7, MAML1, ERBIN, BRWD1, CAAP1, ZNF845, NUP35, DLG1, SEC24B, PIK3C2A, HERC4, MSTN, TXLNGY, PALB2, TSN, HIBCH, PSMC6, RBM7, PPIL3, HSPA14, TMEM135, EPG5, TIAL1,
RMND5A, CTDSPL2, PRP4K, BROX, ALG10B, PIGN, DHX15, SS18, CWC22, SENP6, FAM185A, BMP15, LRPPRC, CBX5, DDX3Y, KDM6A, GATAD1, FBXO28, LCOR, ZNF283, SLC16A12, NEBL, BARD1, UGP2, PDCD4,
KBTBD7, ZHX1, BCKDHB, HSD17B4, ZNF304, ZNF136, CASP3, CEP192, CEP76, DDX50, TAF9B, HPS3, LRRC1, ARL5B, HAUS3, NEK4, TMEM68, SMARCA5, TFAM, RLF, NUP133, TWF1, APPBP2, RPS6KB1, MMADHC,
CEP135, SLC19A2, CDKN1B, USP25, GOLT1B, HFM1, NAMPT, ZXDC, WDR26, FBXO8, CEP44, ARFIP1, ZNF280D, SP3, ERI2, TMEM38B, RPF1, G2E3, SNX6, ADGRV1, TMEM47, WBP4, PIGM, FBXW11, UHRF2,
PTK2, SPATA31C1, SLC30A1, APIP, KRT35, RIOK2, PUDP, SACK1B, NANOGP1, FGF21, UBA5, LINC00312, TEX15, CHAC2, WDR11, ZNF660, KATNBL1, RAB3GAP2, SIRT1, DCUN1D4, SUMF1, ZBTB44, CWF19L2, COL4A5, FPGT,
GEN1, MFN1, TIGD6, DDX60, SUB1, ZC3H12C, CRYBA4, LOC100128922, MOB1B, HNRNPC, SPIN4, ENAH, ZRANB2, FHIP2A, PNISR, PRPF38B, ETAA1, CASP8AP2, CRYZ, FAM91A1, SULF1, ELL2, WDR75, PALS1, TRMT11,
ORMDL1, SUMO2, ELOVL5, PDS5A, FNDC1, TAF2, GK3, CROT, KIFBP, HCFC2, TET1, FBXO43, DNAJC10, EIF2AK2, INTS14, HEG1, SEC23IP, SLC30A7, YTHDC2, ZNF644, TVP23C, KCTD3, HNMT, INTU, TASOR,
ECHDC1, RWDD4, NAA16, BAZ2B, SLC39A6, C5, LTBP1, NUP107, AFG2A, HELZ, VPS50, NBPF4, LRP11, CCNT2, PARP14, HEY1, SLC16A9, SQLE, CLTRN, RINT1, MSH2, VPS54, BBS2, NADK2, SMIM15,
TSC22D2, POLI, MATR3, VPS13C, RAP2C, CPOX, PLOD2, NOC3L, GPBP1L1, PAG1, LOC114224, USP8, BCL10, IQGAP1, TMEM64, TKTL1, PIK3CA, SFXN2, OAS3, VWA8, ZRANB1, CENPC, RBM41, ECT2, NUDCD2,
OTUD4, SUZ12, GPATCH8, TNKS2, GTF2H3, PRIM2, ADNP2, RPAP3, KYAT3, NUCKS1, ALG5, EGF, TXNDC9, XIAP, SEPTIN10, MBNL1, UBE2D3, ZW10, MIR9-2HG, MTRR, ASPH, MED14, OGA, TRIP12, NUBPL,
ZIM2, ARID2, PARD6B, DYNC2H1, PJVK, NSMCE4A, CD47, SLC35F5, NDC1, EXOSC9, SLC26A7, EED, SRP9, METTL25, THAP5, TMEM245, ARRDC3, LBR, C1orf174, TAB2, TAF1B, IARS2, HMGB1, SPART, DEK,
NOL11, AJUBA, MORC3, MAPK1IP1L, SAXO6, POLR2M, KCNJ13, STXBP3, RFWD3, ERI1, C4orf46, SVIP, C5orf34, PPIL4, ZNF823, UBE3A, C18orf54, GUF1, TLK1, PHF8, MRPS5, UBR5, PIK3C3, FKBP14, CLPX,
LAPTM4B, SMNDC1, GPC4, ZNF146, SLC15A4, C8orf76, PTPN13, EDRF1, TTC32, PEX13, RPAP2, COX16, SGPP1, ARHGEF6, ERP44, STK35, ADAM32, PAXBP1, METTL18, HSPD1, SEC23A, FAN1, CNOT6, INSIG2, CLNS1A,
XRCC4, ZNF567, MRPL3, RBL2, PPP4R2, TMEM51-AS1, CPD, MOSPD2, PAIP2, AIDA, GLDC, ZNF749, HEXB, HDHD2, ZC3H11A, SCRG1, RTRAF, IER3IP1, LOC100133299, PPWD1, FAAH2, SUV39H2, KIF27, RHOBTB3, TMEM209,
EAPP, PI4K2B, BTN2A3P, BRIX1, RAB5A, CLINT1, PGM2, TAS2R41, STYX, SMC6, CEP70, GZF1, GK5, DPH6, TRMT10B, DEPDC4, RNF146, HACE1, ARF6, GTF3C3, HAPSTR1, ZMAT1, C1GALT1, RECK, HECW2,
ZSCAN31, SNRPEP4, MGAT2, USO1, FAM111A, TCFL5, ARHGEF19, MOCOS, SPDYE1, PPHLN1, SACM1L, TBC1D32, SMC3, MAP3K7, PGGT1B, MBNL2, SLAIN1, GOLPH3, LINC00687, GGCT, PPT1, PCGF5, FUBP1, RBM26, SOCS4,
ETF1, UGGT2, LOC729839, TENT2, ARPP19, MIR17HG, SNX31, TMEM237, IVNS1ABP, DLD, SOX6, MED13, TAS2R5, FAIM, POLD3, CRY1, DHX33, E2F6, ARMC1, DDX6, SCAF11, CCDC152, THAP12, TFAMP1, POLE2,
PNP, SLC35B4, ARL1, PTH2R, EFCAB3, DGKK, BNIP2, SLC25A24, DEPDC1, GULP1, RPS6KA6, CNEP1R1, DR1, ZNF257, ZSCAN29, ABCE1, SPDYE5, CSE1L, IFT81, H3P6, SREK1, TRMT10A, S1PR1, SMN2, HNRNPLL,
RAB40AL, RASSF8, TRA2B, SEC24A, FANCM, ETFBKMT, OSBPL8, MTTP, KISS1, CYB5R4, RAB40A, ZFX, EEPD1, TRAPPC10, TAF8, RBBP4, TRIAP1, COL11A1, IL33, PTCD3, ADAM9, KCNH8, EIF1AX, KPNA5, MIS18BP1,
TATDN1, IPO11, HAT1, LOC646127, RDH16, NAT1, COMMD8, ZBED8, RASA2, FAR1, RFX2, RPA4, ATRX, ST8SIA1, ZNF788P, IAH1, CLEC2D, ACBD7, RBMXL1, BBOX1, SYCP3, PALLD, NXT2, MTAP, ZFYVE16,
CBX3, NUDT12, TFB1M, NUDT9P1, TMEM106B, PHACTR2, SMIM30, VPS13B, ELOVL2, GIN1, OSGIN2, HADHB, INO80B, XPA, SPIRE1, CDC23, USP16, SHQ1, LOX, BTG1, CD2AP, NUFIP2, MAD2L1, PPAT, DMTF1,
CNIH1, IMMP1L, TIGD7, GPCPD1, IKZF2, TAF9, ZNF664, UBE2B, MICU2, OMA1, TMEM182, CCDC126, LRRN1, ZNF137P, PIK3C2G, SP4, DPY19L2, QTRT2, MALAT1, TOR1AIP1, ALDH6A1, YME1L1, MAIP1, ITPRID2, ANKFY1,
AP5M1, TRDMT1, RAD50, UTP14C, ACSM3, PTPN14, WASL, SALL3, WDR89, USH1C, SCRN3, PRPF18, YTHDF3, PARP11, PPM1D, KIF20B, ACTR8, UTP15, RPS6KA3, MINPP1, LOC100131360, ZNF786, PEX2, GALNT4, URI1,
GPN3, LRRC17, HNRNPDL, PRTFDC1, SPPL2A, LNPEP, CLCN3, LMBRD2, RRP15, THOC1, MLH1, DNA2, CMTR2, ATOSA, TRIM60, RIT1, FASTKD2, MRPL39, NLRP14, RIPOR3, PHTF1, SAR1B, SNX13, ZNF780A, CHORDC1,
MARCHF6, VAMP3, ZFP36L1, UBA6, HEATR5A, TPT1P4, KLHL7, AKAP10, USP6, ANGEL2, ARHGEF26, CELSR1, CHRNA5, KCTD9P6, METTL23, PWWP2A, PRKG1, RABL3, CEP162, NID1, RGPD4, SPAG9, CAT, SOX9, MAP3K2,
STEAP2, PRMT9, TEX30, FAM76A, STK4, DCAF8, EVA1A, ZMYM4, ZNF543, DARS1, ZNF426, CCDC82, PTCH1, YY1P2, PEX3, PGM3, ZNF280C, SECISBP2L, SOCS6, LOC646050, IRAK1BP1, KLK10, C1orf94, WDHD1, PTAR1,
TUG1, LINC01249, UNC50, NEK2, TMEM67, UTP20, EEF1E1, RPEL1, SEC11A, VBP1, CLK4, CEP350, ZNF654, OXR1, CNN3, BNIPL, POGLUT1, FAM111B, DHX9, KRTAP25-1, C12orf60, TSPAN3, CREBRF, C1orf220, DCAF15,
ERH, FABP5, CEP57, CDC50A, CEP20, CT55, BAZ1A, LRRCC1, ZMYM6, PDCL, RSL24D1, ARL6IP6, ZFAND1, PCDH7, GTF2H2B, RICTOR, BAG4, SREK1IP1, HPS5, ITGAV, TP53INP1, FAM120A, PTEN, PRKD3, IFT70A,
CXorf38, ZMAT3, TMX3, ZNF320, LARP7, ATAD5, RHOQ, TARS3, UBE2W, RNF19A, ANKRD26, RNFT1, OSTC, TTC17, KIF21A, ZFP62, LACTB2, CLP1, GJC1, CDO1, PDZD8, CANX, CCPG1, MRPS18C, UBR7,
CTNNB1, KIAA0753, NSMCE3, SSB, PRKD1, TUBE1, SNX2, LDHA, YIPF6, TFPI, AFG2B, TASOR2, DNAJC25-GNG10, GCFC2, USP14, NXPE3, ICE1, LONRF1, AZI2, TMED10, KIF7, CNOT6L, MIR924HG, STK3, TP53,
KICS2, ZCCHC10, RAD51C, AGPAT5, ZNF268, RABGEF1, NEK7, TAS2R10, TRPM7, APPL2, DHTKD1, PRXL2C, HELQ, PDPR, TRIM2, CHIC1, SLC71A2, TMEM132B, PPP4R3B, LIPT1, RMP64, USP33, KBTBD12, KLHL27, RALGAPA1,
SCAND3, FKBP3, ACER1, RCBTB2, PAN3, RNF2, ZC3H8, MAP3K1, TRIL, SHPRH, B3GNT5, ALG13, DLL1, URB2, COA5, ZKSCAN2, WDR35, SPRTN, NR1D2, SHROOM3, IQGAP2, PPP2CB, GPHRB, LINC00588, ABCD2,
TRIM9, TERF1, ZNF140, CCNT1, BICC1, EXOSC3, KDM3A, ATAD2B, ING5, ITGA2, MSRB3, MOB1A, USP44, TM6SF2, SOWAHC, U2SURP, PROM1, BCLAF1, ZNF578, SNCAIP, LARP1B, MDM4, MTARC2, AMMECR1, GOLPH3L,
ZNF624, ZNF570, NBR1, RPL39L, GCLC, ZNF439, ABHD3, KNTC1, WDR12, CMKLR2, CIAO2A, DNAJC13, ACE2, NOL8, ACP1, PDIA6, SMIM3, ZBTB2, KPNA4, DBF4, CBR4, DCAF17, FUT9, CCDC144A, CDK12,
ZNF525, TBCEL, PDHX, CHD6, EBLN2, KLHL20, ANAPC16, TUT7, SEPTIN2, NR1I2, MCM6, VCL, PRRC2C, TMCO4, ANXA5, TTC14, AGFG1, CYP39A1, CCN2, VPS29, WDFY3, KTN1, TRAPPC13, ITSN2, UPF2,
ZRANB3, SNX27, ZNF20, CEBPZ, USP47, RPGRIP1L, SEPTIN7, UTY, UBAC2, TAF5, CCDC121, CDC73, CDC37L1, OARD1, C5orf15, DDX1, GLT8D2, FOXR2, ZNF561, MND1, TXNDC16, SMARCAD1, DHRS4-AS1, STK26, SNAPC1,
DEPDC1B, TRMT1L, ETFRF1, HYMAI, PFKFB3, SAV1, TRIM23, TYW3, MANEA, CDK17, HSPE1, CCDC88A, RSBN1L, ADRB3, SUCLG2, TMED10P1, DCLRE1C, APC, HPF1, DESI2, RALGAPA2, CLHC1, HERC6, FRMD7, WDR17,
NCBP1, IL12A, TMEM167A, USP15, ACTR6, IFT70B, SLC25A16, TNPO1, NEDD4, THUMPD2, THSD1, ANLN, EXOC1, TMTC4, MAMDC2, PSMA2, WRN, GAB1, GEMIN2, NEK1, BUB1B, ZNF564, STON1, IREB2, LRIG3,
CCNC, DMRT3, AASS, ZNF2, MCMDC2, ABHD18, PDCD10, DDX21, MTERF1, RAD54B, AEBP2, DENND5A, ABI1, LINC00472, NAALADL2, PLS3, IGF2BP3, TWSG1, DAG1, TRPA1, ARGLU1, CUTC, ZNF180, SPG11, SYT11,
MAP3K5, CMTM6, DGCR2, LUC7L3, ZCWPW2, CREB5, C10orf88, N4BP2L2, WEE1, PCM1, BRIP1, FAM171B, FAM114A2, FRYL, EIF4E, CCSER1, PTCD2, IFT56, CFAP69, VPS37A, ZNF790, RAD21, SMAD1, SLFN12, NSMAF,
FCF1, PACRGL, BBX, ANKFN1, EFCAB14, ZNF322P1, SDHAF3, IPO7, DST, ARB2A, SLC30A5, ETNK1, PGBD1, BHLHE40, G3BP1, CARF, UFL1, TMEM87A, MCM4, ATP11A, GOLGA8A, CYP2U1, PIGF, IGSF11, BMPR1B,
ARL13B, OSTCP2, VPS36, POLR3B, MIR9-3HG, LOC171391, RPL22L1, MGME1, TARDBP, PRKDC, IMPA1, FGF2, COL21A1, OBI1, TMEM267, LSM6, NKTR, MIR155HG, COIL, GFM1, LAMTOR3, RAB27A, CYLD, ZNHIT6, ERBB4,
MTFR1, THAP9, CD46, CDC14A, ZNF37A, EIF3M, PEX11A, TIFA, WASHC2A, OR7G1, PTPRZ1, UGT8, SNX19, ODR4, EDEM1, RNASE4, LINC00597, PIWIL2, MIMS1, EEF1AKMT2, DTX3L, SLC22A11, ZPBP, USP36, TTC27,
UQCRB, RFXAP, HMGN3-AS1, MRE11, DAAM1, SYPL1, CCNG1, ASB11, MTX3, GRSF1, SLC16A10, OTUD1, PDE10A, NUP210, MDFIC, ZBTB21, MIGA1, DRAM1, GK, TLR3, PDS5B, TMED2, PRRC1, FABP5P3, COL4A6,
ADAM10, B3GAT2, ZFYVE26, MYO6, TANC1, PHOSPHO2, PARP9, GPBP1, DUS4L, LZTFL1, PROS1, MAT2A, UBR3, RRM1, PIK3R4, JAG1, RARRES1, CMYA5, ZNF432, MIER1, GLYATL2, EEA1, LIPG, TRANK1, LEKR1,
THOC2, STRAP, RTKN2, GLIS3, LRRC3B, RAB18, ARHGAP42, MOCS1, AP3B1, TMEM216, CHML, CCDC25, ASAP3, SFTPA1, CENPQ, TTK, CDYL, SIX4, ERMARD, SYT14, STT3A, PHF20L1, TCF19, MEIOC, RPGR,
ZBED5, PIGB, TAS2R19, LSM8, KCNK10, ZZZ3, DENND11, USP1, AFG1L, SPAG1, MRPS14, NEK3, RLN2, SDCBP, TMA16, DROSHA, RAP1B, LYPLAL1, IBTK, CNOT8, GALNT7, LTA4H, PLEKHH1, ENY2, CRBN,
PITPNC1, PHAX, ATG3, TOPBP1, RBM43, TAOK1, ASXL2, SPAG16, UBA3, FZD3, USP28, METAP2, RRN3, YES1, SNRPE, GSTCD, DLX6-AS1, PTK7, USP46, HSPE1P7, POLG2, POLR1F, SETBP1, CHRNA9, TNC,
PARD3B, FBXO22, STPG4, PSMD6, AFF1, PDK4, FXR1, RC3H1, CXCR4, SNRPG, TADA1, FGFR1OP2, MCM9, CSTF2T, ZNF420, ATP7A, POFUT4, ZNF28, CHST3, INAVA, ALG10, ARHGAP17, L3MBTL4, ITPR2, MYO10,
FANCF, RECQL5, ZNF248, SNW1, KLHL24, BLID, SFT2D1, ATP1A2, DIPK1C, RSRC2, MSH3, QRSL1, ZNF830, GCLM, KRIT1, LPP, CARD8, ZNF773, ZDHHC13, DNAAF4, GLO1, CSNK1A1, DCLRE1A, RPL23, ABHD13,
DDX10P2, ATP23, RASSF10, PCNX4, SHCBP1, CACUL1, MFSD8, ZNF229, ROCK2, SPRING1, CYP4V2, MPDZ, THAP1, CARMIL1, PBXIP1, CFAP91, PCDHGC3, SAMD9L, UBE2E1, FERMT2, KIAA0825, TOB1, PAIP1, LAPTM4A, RNF141,
SMARCA1, TRMO, OR10P1, DOCK7, RIDA, TEX9, B4GALT4, TRAM1, C7orf57, KCTD18, EFNA4, TAS2R46, ATF2, SPDYE2

Gene list: VZ in caudal subicular cortex
